microRNA: hsa-miR-519c-3p
Species: Homo sapiens
Database: miRecords validated targets

Validated targets (1):
- ABCG2 (ATP binding cassette subfamily G member 2 (JR blood group)): PMID 18573883
